microRNA set: mir-3126
Organism: Homo sapiens
Source: miEAA, miRBase Family precursor

microRNAs (1):
hsa-mir-3126
